Organism: Homo sapiens
Source: DSigDB
Evidence: approved drug, PubChem bioassay activity

Targets (1):
- ADRB2 (adrenoceptor beta 2)

Compound: Indacaterol maleate
